# pre-miRNA binding

Organism: Danio rerio
Source: Gene Ontology annotations
Aspect: molecular function
Evidence codes: IDA direct assay; IEA electronic annotation

Binding to a precursor microRNA (pre-miRNA) transcript, a stem-loop-containing precursor of microRNA.

Genes annotated directly (3):
- ago2 (argonaute RISC catalytic component 2): enables, IDA PMID:20448148
- dicer1 (dicer 1, ribonuclease III): enables, IDA PMID:20448148
- tarbp2 (TAR (HIV) RNA binding protein 2): enables, IEA

Identifier: GO:0070883
Synonyms: pre-microRNA binding; precursor microRNA binding
Parent terms: is a RNA binding
